ZNF615 (zinc finger protein 615)
Homo sapiens, ChEA3 tissue library, liver

Content: genes co-expressed with the factor in samples of this tissue

Co-expressed genes (300):
ZNF614, KCNMB3, ZRANB3, ZNF28, MFSD6L, ZNF391, PWWP3B, MIER3, ZNF613, HOOK3, ZNF626, UBE2Q2, ZNF600, ZNF702P, NT5C2, ZNF761, FYRD1, AFP, ZNF432, REEP1, FLRT3, ZNF649, AK4, SERPINA7, KPNA3,
PLEKHH1, AC078899.3, PITX2, ASRGL1, ITLN2, TDP2, SKP2, B4GALT6, LEMD3, ZNF486, FLRT2, LL0XNC01-131B10.2, H3P16, PGM3, HNRNPA1P27, N4BP2, B4GALT4, TESK2, ZNF826P, MED17, SEC24A, IL36G, RCBTB1, RPS6KA3, ZNF549,
GRK3, FAM174B, DUOX1, CDHR3, SLC35G1, ZNF468, POLI, HMGA1P2, SLC9A6, VSTM5, ZNF211, ZNF14, UGT3A2, RP11-21G15.1, SPINK1, TRIM24, OCLN, CCT6P4, TMEM64, OSBPL8, MBD3L4, SMIM10L2A, ZNF816, RPL5P19, OFD1,
ZNF433, NRDC, CAMK2D, RP11-255H23.2, SYTL5, SS18L2P1, KIFBP, ZNF354A, RP11-292K15.2, GRIP1, RP11-321N4.5, FAM220CP, UPF3AP2, HYCC1, RAB3C, TMEM185AP1, MOB3B, IGSF1, TCAF1, MYO9A, RGPD6, STARD4, RP11-366M4.14, TMEM255A, DCPH1,
NCAPD2P1, RP11-420K14.1, TPM3P9, F11R, TAFA4, DENND10P1, WWC2, SACM1L, SLC1A3, CEP350, GAS2L1P2, RP11-386M24.5, S100A13, KRAS, MS4A18, CAPRIN2, RTL9, LAMA1, ZNF813, ZNF611, ZNF415, SRSF12, ANKRD6, SOS1, LNX2,
ZFX, TRAJ11, RP11-96J19.1, ZNF223, OTX2, GPC3, PAQR7, ZNF160, RPL17P46, SLC25A36, PIGFP1, ZNF558, ZNF93, CTSV, KCNK10, PGF, RADX, MIS12, CDS1, AC074141.3, ELF2, RBM11, TMEM41A, ZNF841, DNAJC3,
ZNF347, ZNF189, NMUR1, RSPRY1, UBE4A, HAVCR1, OOSP2, ZNF204P, GVINP2, CXCL17, PDE6A, ZG16, RPS6KB1, KDM6A, DAND5, PRDM1, VN1R51P, MEX3C, LGI4, STK26, CDKL5, ZNF154, COL4A5, GSTA2, CDH1,
F2RL1, IHH, DIPK2A, PRPF39, TMEM164, P3H2, OR1N1, ZFP30, COL4A6, HSP90B1, MYO3A, MOSPD1, ODC1, ENTREP2, VCAM1, ATP9A, MTATP6P24, DUOXA1, DPY19L3, HSPA5, MBD3L3, GGT3P, PDIA3, PCYT1B, HNRNPA1P64,
ARID3B, DNAJB14, TDRD7, HACD2, NEU1, ESRP1, ANAPC4, ZNF701, SYT6, NAP1L4P1, ANKRD13A, GOLM1, RCC2P6, YTHDC1, P2RY6, P4HA1, CASK, PPM1L, HEPH, XKRX, CACHD1, PARM1, SPART, TSEN15P1, ZNF525,
SMARCA1, SPTY2D1, SLC5A5, ADGRD1, SLC9A7, POM121L14P, H2AP, RP13-977J11.5, MTND4LP13, TRAM1, PAPOLA, PDIA4, HELZ, SUMO2P15, SP3, UBE2V1P6, TFCP2L1, ZNF329, TNIK, ZNF419, ADD3, RFPL3S, HYOU1, HTR1E, C5,
RPL7P39, ROBO2, BIRC2, SPINT1, GPBP1, SLC7A6, AMD1, HTRA4, ZNF41, ELP1, SENP7, ZNF571, RP3-407E4.2, TEKT5, BEX4, ARMCX3, EGF, SEPTIN7, RCHY1, ZNF431, SEC31A, SPDYE5, ZBTB40, LHFPL2, ZNF737,
CASP3, CTD-2192J16.17, TIMM10B, AC112229.6, SGTB, GLRA2, TMEM215, TMEM185A, GFPT1, TGM7, TCEAL8, ELF1, PDCD6IPP2, CTPS2, PPP4R3A, RPRM, KLB, TMEM167A, GOLGA8H, SIPA1L1, HERC2P3, PRKCE, NEDD4L, DSCAM, ZNF225
